# 5'-deoxynucleotidase activity

Organism: Danio rerio
Source: Gene Ontology annotations
Aspect: molecular function
Evidence codes: IBA biological aspect of ancestor; IEA electronic annotation; ISS sequence or structural similarity

Catalysis of the reaction: a 2'-deoxyribonucleoside 5'-phosphate + H2O = a 2'-deoxyribonucleoside + phosphate.

Genes annotated directly (1):
- hddc2 (HD domain containing 2): enables, IEA; ISS; IBA

Identifier: GO:0002953
Parent terms: is a 5'-nucleotidase activity
